Curated Gene Ontology annotations of one organism (part 1 of 5)
Evidence codes: EXP inferred from experiment; IC inferred by curator; IDA direct assay; IEP expression pattern; IMP mutant phenotype; IPI physical interaction; ISS sequence or structural similarity; NAS non-traceable author statement; TAS traceable author statement

BAX complex (cellular component, GO:0097144)
- BAX (Bcl-2 Bcl-2 homology region 1-3 domain-containing protein): part of, ISS

Bcl-2 family protein complex (cellular component, GO:0097136)
- BAX: part of, ISS

Cul7-RING ubiquitin ligase complex (cellular component, GO:0031467)
- SKP1 (S-phase kinase-associated protein 1): part of, ISS

DNA polymerase III complex (cellular component, GO:0009360)
- CRCP (DNA-directed RNA polymerase III subunit RPC9): part of, ISS

GAIT complex (cellular component, GO:0097452)
- GAPDH (Glyceraldehyde-3-phosphate dehydrogenase): part of, ISS

Golgi apparatus (cellular component, GO:0005794)
- GABARAPL1 (Gamma-aminobutyric acid receptor-associated protein-like 1): located in, ISS
- BACE1 (Beta-secretase 1): located in, ISS
- GRN (Progranulin): located in, ISS
- Adrb2 (Beta-2 adrenergic receptor): located in, ISS
- APP (Amyloid-beta precursor protein): located in, ISS
- CLCN3 (H(+)/Cl(-) exchange transporter 3): located in, ISS

Golgi membrane (cellular component, GO:0000139)
- QSOX1 (Sulfhydryl oxidase 1): located in, ISS
- CLCN5 (H(+)/Cl(-) exchange transporter 5): located in, ISS

Golgi-associated vesicle (cellular component, GO:0005798)
- APP: located in, ISS

L-type voltage-gated calcium channel complex (cellular component, GO:1990454)
- CACNA1C (Voltage-dependent L-type calcium channel subunit alpha-1C): part of, ISS

P-body (cellular component, GO:0000932)
- DDX6 (Probable ATP-dependent RNA helicase DDX6): located in, ISS

SCF ubiquitin ligase complex (cellular component, GO:0019005)
- SKP1: part of, ISS

T-tubule (cellular component, GO:0030315)
- KCNJ2 (Inward rectifier potassium channel 2): located in, ISS
- SLC8A1 (Sodium/calcium exchanger 1): located in, IDA (part of regular ventricular cardiac myocyte) PMID:1514597
- CACNA1C: located in, ISS

Z disc (cellular component, GO:0030018)
- SLC8A1: located in, IDA (part of regular ventricular cardiac myocyte) PMID:1514597

acrosomal matrix (cellular component, GO:0043159)
- ZP3R (Zona pellucida sperm-binding protein 3 receptor): located in, IDA PMID:9139729

acrosomal membrane (cellular component, GO:0002080)
- TEKT3 (Tektin): located in, ISS
- ACRBP (Acrosin-binding protein): located in, ISS

acrosomal vesicle (cellular component, GO:0001669)
- SCNN1A (Epithelial sodium channel subunit alpha): located in, ISS
- ACRBP: located in, ISS

actin cytoskeleton (cellular component, GO:0015629)
- ACTB (Actin, cytoplasmic 1): located in, ISS

alphav-beta3 integrin-IGF-1-IGF1R complex (cellular component, GO:0035867)
- IGF1 (Insulin-like growth factor 1): part of, ISS

anchoring junction (cellular component, GO:0070161)
- MIP (Lens fiber major intrinsic protein): located in, ISS
- SIGMAR1 (Sigma non-opioid intracellular receptor 1): located in, ISS

apical part of cell (cellular component, GO:0045177)
- DPEP1 (Dipeptidase): located in, ISS
- C5AR1 (C5a anaphylatoxin chemotactic receptor 1): located in, ISS

apical plasma membrane (cellular component, GO:0016324)
- P2RX2 (P2X purinoceptor 2): located in, ISS
- KCNE1 (Potassium voltage-gated channel subfamily E member 1): located in, ISS
- Q8VHR7 (Sodium-dependent vitamin C transporter 1): located in, ISS
- Kcne2 (Potassium voltage-gated channel subfamily E member 2): located in, ISS
- ATP1B1 (Sodium/potassium-transporting ATPase subunit beta-1): located in, ISS
- ATP1B3 (Sodium/potassium-transporting ATPase subunit beta-3): located in, ISS
- CFTR (Cystic fibrosis transmembrane conductance regulator): located in, ISS
- SCNN1A: is active in, ISS; located in, ISS
- KCNK1 (Potassium channel subfamily K member 1): located in, ISS
- SLC4A2 (Anion exchange protein 2): located in, ISS
- PLPP1 (Phospholipid phosphatase 1): located in, ISS
- PLB1 (Phospholipase B1, membrane-associated): located in, ISS
- Slc26a11 (Sodium-independent sulfate anion transporter): located in, ISS

axon (cellular component, GO:0030424)
- OPRM1 (Mu-type opioid receptor): located in, IDA PMID:8799185
- APP: located in, ISS

basolateral plasma membrane (cellular component, GO:0016323)
- ATP1B3: located in, ISS
- C5AR1: located in, ISS
- CLCN2 (Chloride channel protein 2): located in, ISS
- KCNQ1 (Potassium voltage-gated channel subfamily KQT member 1): located in, ISS
- SLC4A2: located in, ISS
- Slc26a11: located in, ISS

bicellular tight junction (cellular component, GO:0005923)
- ACTN1 (F-actin cross-linking protein): located in, ISS

blood microparticle (cellular component, GO:0072562)
- TGFB1 (Transforming growth factor beta-1 proprotein): located in, ISS

calcineurin complex (cellular component, GO:0005955)
- PPP3CB (Serine/threonine-protein phosphatase): part of, ISS

caveola (cellular component, GO:0005901)
- PLPP1: located in, ISS

cell body (cellular component, GO:0044297)
- ACTG1 (Actin gamma 1): located in, ISS (part of mesenchymal stem cell)
- ACTA1 (Actin alpha 1, skeletal muscle): located in, ISS (part of mesenchymal stem cell)
- ACTA2 (Actin alpha 2, smooth muscle): located in, ISS (part of mesenchymal stem cell)
- ACTC1 (Actin alpha cardiac muscle 1): located in, ISS (part of mesenchymal stem cell)

cell cortex (cellular component, GO:0005938)
- GNAI1 (Guanine nucleotide-binding protein G(i) subunit alpha-1): located in, ISS

cell leading edge (cellular component, GO:0031252)
- ACTN1: located in, ISS
- SLK (STE20-like serine/threonine-protein kinase): located in, ISS

cell surface (cellular component, GO:0009986)
- RAMP2 (Receptor activity-modifying protein 2): located in, ISS
- C3 (Complement C3): located in, ISS
- BMP2 (Bone morphogenetic protein 2): located in, ISS
- TGFB1: located in, ISS
- BACE1: located in, ISS; part of, ISS
- C4 (Complement C4): located in, ISS
- Fcgr3a (Low affinity immunoglobulin gamma Fc region receptor III-A): located in, ISS
- APP: located in, ISS

cell-cell contact zone (cellular component, GO:0044291)
- FLCN (Folliculin): colocalizes with, ISS
- PKP4 (Plakophilin 4): colocalizes with, ISS

cell-cell junction (cellular component, GO:0005911)
- PKP4: located in, ISS

centrosome (cellular component, GO:0005813)
- TP53 (Cellular tumor antigen p53): located in, ISS
- GNAI2 (Guanine nucleotide-binding protein G(i) subunit alpha-2): located in, ISS
- GNAI3 (Guanine nucleotide-binding protein G(i) subunit alpha-3): located in, ISS
- GNAI1: located in, ISS
- ILK (Scaffold protein ILK): located in, ISS

chromatin (cellular component, GO:0000785)
- HMGB2 (High mobility group protein B2): located in, ISS
- ILK: located in, ISS

chromosome (cellular component, GO:0005694)
- NR3C1 (Glucocorticoid receptor): located in, ISS
- BIRC5 (Baculoviral IAP repeat-containing protein 5): located in, ISS

chromosome, centromeric region (cellular component, GO:0000775)
- BIRC5: located in, IDA PMID:20727954; located in, IDA PMID:20627126

ciliary membrane (cellular component, GO:0060170)
- SCNN1A: located in, ISS

classical-complement-pathway C3/C5 convertase complex (cellular component, GO:0005601)
- C3: part of, ISS

cyclin-dependent protein kinase holoenzyme complex (cellular component, GO:0000307)
- CCND1 (Cyclin D1): part of, ISS

cytoplasm (cellular component, GO:0005737)
- TP53: located in, ISS
- FLCN: located in, ISS
- RAMP2: located in, ISS
- GNAI2: located in, ISS
- HSP90AA1 (Histidine kinase/HSP90-like ATPase domain-containing protein): located in, ISS
- Q8VHR7: located in, ISS
- TGFB1: located in, ISS
- TFE3 (BHLH domain-containing protein): located in, ISS
- SLK: located in, ISS
- ARHGDIA (Rho GDP-dissociation inhibitor 1): located in, ISS
- PKP4: located in, ISS
- GAS6 (Growth arrest-specific protein 6): located in, ISS
- ADRA1A (Alpha-1A adrenergic receptor): located in, ISS
- AOX1 (Aldehyde oxidase 1): located in, EXP PMID:9224775
- CSDE1 (Cold shock domain-containing protein E1): located in, ISS
- NR3C1: located in, ISS
- SCNN1A: located in, ISS
- IL1A (Interleukin-1 alpha): located in, ISS
- GNAI3: located in, ISS
- RAC1 (Ras-related C3 botulinum toxin substrate 1): located in, ISS
- GAPDH: located in, ISS
- KCNQ1: located in, ISS
- HOXA9 (Homeobox protein Hox-A9): located in, ISS
- AOX2 (Aldehyde oxidase 2): located in, ISS
- GNAI1: located in, ISS
- ARHGEF15 (DH domain-containing protein): located in, ISS
- DDX6: located in, ISS
- PTGS2 (Prostaglandin G/H synthase 2): located in, ISS
- BIRC5: located in, IDA PMID:20727954; located in, IDA PMID:21364656; located in, IDA PMID:20627126
- SOD1 (Superoxide dismutase [Cu-Zn]): located in, ISS
- CYP1A1 (Cytochrome P450 1A1): located in, ISS
- ACTG1: located in, ISS (part of mesenchymal stem cell)
- HMGB2: located in, ISS
- HNMT (Histamine N-methyltransferase): located in, ISS
- APP: located in, ISS
- CRYAA (Alpha-crystallin A chain): located in, ISS
- ACTA1: located in, ISS (part of mesenchymal stem cell)
- A3RL34 (5-hydroxytryptamine receptor 2B): located in, ISS
- ACTA2: located in, ISS (part of mesenchymal stem cell)
- ACTC1: located in, ISS (part of mesenchymal stem cell)
- Ptgr1 (Prostaglandin reductase 1): located in, EXP PMID:11733004; located in, ISS
- ILK: located in, ISS
- EIF4E (Eukaryotic translation initiation factor 4E): located in, ISS

cytoplasmic microtubule (cellular component, GO:0005881)
- DCXR (L-xylulose reductase): located in, ISS

cytoplasmic ribonucleoprotein granule (cellular component, GO:0036464)
- DDX6: located in, ISS

cytoplasmic side of plasma membrane (cellular component, GO:0009898)
- GNAI2: located in, ISS
- PKP4: located in, ISS
- GNAI3: located in, ISS
- GNAI1: located in, ISS

cytoplasmic vesicle (cellular component, GO:0031410)
- SIGMAR1: located in, ISS
- EBP (3-beta-hydroxysteroid-Delta(8),Delta(7)-isomerase): located in, ISS
- C5AR1: located in, ISS
- KCNK1: located in, ISS
- SOD1: located in, ISS
- APP: located in, ISS
- HTR2A (5-hydroxytryptamine receptor 2A): located in, ISS

cytoplasmic vesicle membrane (cellular component, GO:0030659)
- GABARAPL1: located in, ISS
- BACE1: located in, ISS
- KCNQ1: located in, ISS

cytoskeleton (cellular component, GO:0005856)
- PKP4: located in, ISS
- ACTB: located in, ISS

cytosol (cellular component, GO:0005829)
- SKP1: located in, ISS
- Gba3 (Cytosolic beta-glucosidase): located in, ISS
- PEX5 (Peroxisomal targeting signal 1 receptor): is active in, ISS; located in, ISS
- BAX: located in, ISS
- AOX1: located in, ISS
- IL1A: located in, ISS
- GAPDH: located in, ISS
- AOX2: located in, ISS
- CRYZ (Zeta-crystallin): is active in, IDA PMID:1420281; located in, ISS
- AOX4 (Aldehyde oxidase 4): located in, ISS
- SOD1: located in, ISS
- SULT1E1 (Sulfotransferase 1E1): located in, IDA PMID:1406700

cytosolic ribosome (cellular component, GO:0022626)
- APOD (Apolipoprotein D): located in, ISS

dendrite (cellular component, GO:0030425)
- OPRM1: located in, IDA PMID:8799185
- CRIPT (Cysteine-rich PDZ-binding protein): located in, ISS
- APOD: located in, ISS
- ARHGEF15: located in, ISS

dendrite cytoplasm (cellular component, GO:0032839)
- SOD1: located in, ISS

dendritic shaft (cellular component, GO:0043198)
- CRIPT: located in, ISS

dendritic spine (cellular component, GO:0043197)
- CRIPT: located in, ISS

dense body (cellular component, GO:0097433)
- ACTN1: located in, ISS
- ACTB: located in, ISS

desmosome (cellular component, GO:0030057)
- PKP4: located in, ISS

early endosome (cellular component, GO:0005769)
- BACE1: located in, ISS; part of, ISS
- CFTR: located in, ISS
- KCNQ1: located in, ISS; colocalizes with, ISS
- Adrb2: located in, ISS
- TACR1 (Substance-P receptor): located in, ISS
- APP: located in, ISS; part of, ISS
- CLCN3: located in, ISS

early endosome membrane (cellular component, GO:0031901)
- CFTR: located in, ISS
- CLCN3: located in, ISS

endomembrane system (cellular component, GO:0012505)
- SLC6A4 (Sodium-dependent serotonin transporter): located in, ISS

endoplasmic reticulum (cellular component, GO:0005783)
- TP53: located in, ISS
- GABARAPL1: located in, ISS
- BACE1: located in, ISS
- GRN: located in, ISS
- EBP: located in, ISS
- KCNQ1: located in, ISS; colocalizes with, ISS
- ACSL1 (Long-chain-fatty-acid--CoA ligase 1): located in, ISS
- APP: located in, ISS

endoplasmic reticulum membrane (cellular component, GO:0005789)
- CYP17A1 (Steroid 17-alpha-hydroxylase/17,20 lyase): located in, ISS
- CYP1A2 (Cytochrome P450 1A2): located in, ISS
- GUCY2C (Guanylyl cyclase C): located in, ISS
- BAX: located in, ISS
- SIGMAR1: located in, ISS
- CFTR: located in, ISS
- EBP: located in, EXP PMID:7961902
- FMO5 (Flavin-containing monooxygenase 5): located in, ISS
- ACSL1: located in, ISS
- CYP1A1: located in, ISS
- LTC4S (Leukotriene C4 synthase): located in, ISS
- CANX (Calnexin): located in, ISS
- FMO3 (Flavin-containing monooxygenase 3): located in, ISS

endoplasmic reticulum-Golgi intermediate compartment (cellular component, GO:0005793)
- cx32 (Gap junction protein): located in, TAS
- cx26 (Gap junction protein): located in, TAS

endosome (cellular component, GO:0005768)
- OPRM1: located in, IDA PMID:8799185
- CTSE (Cathepsin E): located in, ISS
- BACE1: located in, ISS

endosome lumen (cellular component, GO:0031904)
- NGF (Beta-nerve growth factor): located in, ISS

endosome membrane (cellular component, GO:0010008)
- SLC6A4: located in, ISS
- HTR4 (5-hydroxytryptamine receptor 4): located in, ISS
- CLCN5: located in, ISS
- CLCN3: located in, ISS

exocytic vesicle (cellular component, GO:0070382)
- IGF1: located in, ISS

external side of plasma membrane (cellular component, GO:0009897)
- Thy-1 (Thy-1 membrane glycoprotein): located in, ISS

extracellular exosome (cellular component, GO:0070062)
- APOE (Apolipoprotein E): located in, ISS

extracellular matrix (cellular component, GO:0031012)
- TGFB2 (Transforming growth factor beta): located in, ISS
- APOE: located in, ISS
- COCH (Cochlin): located in, ISS

extracellular region (cellular component, GO:0005576)
- IGF1: located in, ISS
- TGFB2: located in, ISS
- APOC2 (Apolipoprotein C-II): located in, ISS
- CMA1 (Chymase): located in, ISS
- SCT (Secretin): located in, EXP PMID:2340294; located in, ISS
- PLA2G2A (Phospholipase A2, membrane associated): located in, ISS
- F9 (Coagulation factor IX): located in, ISS
- CCL2 (C-C motif chemokine 2): located in, ISS
- IAPP (Islet amyloid polypeptide): located in, ISS
- CKM (Creatine kinase M-type): located in, ISS
- PSAP (Saposin-C): located in, ISS
- C3: located in, EXP PMID:569023; located in, ISS
- Lcncavp3 (Lipocalin Cav p 3.0101): located in, IDA PMID:21518038
- TGFB1: located in, ISS
- LPL (Lipoprotein lipase): located in, ISS
- GCG (Pro-glucagon): located in, ISS
- APOE: located in, ISS
- GHR (Growth hormone receptor): located in, ISS
- BDNF (Neurotrophic factor BDNF precursor form): located in, ISS
- CSF2 (Granulocyte-macrophage colony-stimulating factor): located in, ISS
- DAO (D-amino-acid oxidase): located in, ISS
- APOA1 (Apolipoprotein A-I): located in, ISS
- QSOX1: located in, ISS
- GAS6: located in, ISS
- SFTPA1 (Pulmonary surfactant-associated protein A): located in, ISS
- APOC3 (Apolipoprotein C-III): located in, ISS
- GNRH1 (Progonadoliberin-1): located in, ISS
- GRN: located in, ISS
- NGF: located in, ISS
- PNLIP (Pancreatic triacylglycerol lipase): located in, ISS
- PLA2G1B (Phospholipase A2): located in, ISS
- IGF2 (Insulin-like growth factor 2): located in, ISS
- C4: located in, EXP PMID:7391069; located in, ISS
- IL10 (Interleukin-10): located in, ISS
- IL1A: located in, ISS
- PNLIPRP2 (Pancreatic lipase-related protein 2): located in, ISS
- PENK (Proenkephalin-A): located in, ISS
- APOD: located in, ISS
- CCL11 (Eotaxin): located in, ISS
- CFP (Properdin): located in, ISS
- Lcncavp2 (Lipocalin Cav p 2.0101): located in, IDA PMID:21518038; located in, IDA PMID:12823123
- GRP (Gastrin-releasing peptide): located in, ISS
- CGA (Glycoprotein hormones alpha chain): located in, ISS
- PPY (Pancreatic polypeptide prohormone): located in, ISS
- FSHB (Follitropin subunit beta): located in, ISS
- NPPA (Natriuretic peptides A): located in, ISS
- ACP3 (acid phosphatase): located in, ISS (part of cerebrospinal fluid; part of blood serum; part of seminal fluid)
- HMGB2: located in, ISS
- FGF2 (Fibroblast growth factor 2): located in, ISS
- COL1A2 (Fibrillar collagen NC1 domain-containing protein): located in, TAS
- APP: located in, ISS
- MAN2B1 (Lysosomal alpha-mannosidase): located in, ISS
- POMC (Pro-opiomelanocortin): located in, ISS
- ACRBP: located in, ISS
- IL1B (Interleukin-1 beta): located in, ISS
- OC90 (Otoconin-90): located in, EXP PMID:9860971
- IL5 (Interleukin-5): located in, ISS
- TAC1 (Substance P): located in, ISS

extracellular vesicle (cellular component, GO:1903561)
- APOE: located in, ISS

filopodium (cellular component, GO:0030175)
- ACTG1: located in, ISS (part of mesenchymal stem cell)
- ACTA1: located in, ISS (part of mesenchymal stem cell)
- ACTA2: located in, ISS (part of mesenchymal stem cell)
- ACTC1: located in, ISS (part of mesenchymal stem cell)

focal adhesion (cellular component, GO:0005925)
- ACTN1: located in, ISS
- SLC6A4: located in, ISS
- ITGB6 (Integrin beta-6): located in, ISS
- ACTB: located in, ISS
- MYH9 (Myosin-9): colocalizes with, ISS

follicle-stimulating hormone complex (cellular component, GO:0016914)
- CGA: part of, ISS
- FSHB: part of, ISS

growth cone (cellular component, GO:0030426)
- Thy-1: located in, ISS

high-density lipoprotein particle (cellular component, GO:0034364)
- APOE: part of, ISS
- PLA2G7 (Platelet-activating factor acetylhydrolase): part of, ISS

inner dense plaque of desmosome (cellular component, GO:0090637)
- ACTN1: located in, ISS

integrin alphav-beta6 complex (cellular component, GO:0034685)
- ITGB6: part of, ISS

intercalated disc (cellular component, GO:0014704)
- SLC8A1: located in, IDA (part of regular ventricular cardiac myocyte) PMID:1514597

intermediate-density lipoprotein particle (cellular component, GO:0034363)
- APOE: part of, ISS

intracellular membrane-bounded organelle (cellular component, GO:0043231)
- PECR (Peroxisomal trans-2-enoyl-CoA reductase): located in, IDA PMID:10811639

intracellular organelle (cellular component, GO:0043229)
- Q8VHR7: located in, ISS

lamellipodium (cellular component, GO:0030027)
- ACTN1: located in, ISS
- RAC1: located in, ISS
- ACTG1: located in, ISS (part of mesenchymal stem cell)
- ACTA1: located in, ISS (part of mesenchymal stem cell)
- ACTA2: located in, ISS (part of mesenchymal stem cell)
- ACTC1: located in, ISS (part of mesenchymal stem cell)

late endosome (cellular component, GO:0005770)
- PSAP: located in, ISS
- BACE1: located in, ISS
- GRN: located in, ISS
- CLCN3: located in, ISS

late endosome membrane (cellular component, GO:0031902)
- CLCN3: located in, ISS

lateral plasma membrane (cellular component, GO:0016328)
- ACTN1: located in, ISS

lipid droplet (cellular component, GO:0005811)
- SIGMAR1: located in, ISS

low-density lipoprotein particle (cellular component, GO:0034362)
- APOE: part of, ISS
- PLA2G7: part of, ISS

lysosomal lumen (cellular component, GO:0043202)
- MAN2B1: located in, ISS

lysosomal membrane (cellular component, GO:0005765)
- ATP1B1: located in, ISS
- GRN: located in, ISS
- I3 (Membrane protein BRI3): located in, ISS
- Slc26a11: located in, ISS
- CLCN3: located in, ISS

lysosome (cellular component, GO:0005764)
- PSAP: located in, ISS
- BACE1: located in, ISS
- GRN: located in, ISS
- NAAA (N-acylethanolamine-hydrolyzing acid amidase): located in, ISS
- IL1B: located in, ISS

melanosome (cellular component, GO:0042470)
- ATP1B3: located in, ISS
- RAC1: located in, ISS

membrane (cellular component, GO:0016020)
- FMO2 (Dimethylaniline monooxygenase [N-oxide-forming] 2): located in, ISS
- GNAI2: located in, ISS
- KCNJ2: located in, ISS
- TGFBR1 (TGF-beta receptor type-1): located in, ISS
- KCNJ11 (ATP-sensitive inward rectifier potassium channel 11): located in, ISS
- SIGMAR1: located in, ISS
- GRN: located in, ISS
- Trpv1 (Transient receptor potential cation channel subfamily V member 1): located in, ISS
- CFTR: located in, ISS
- FSHR (Follicle-stimulating hormone receptor): located in, ISS
- KCNK1: located in, ISS
- RAC1: located in, ISS
- GNAI1: located in, ISS
- OPRK1 (Kappa-type opioid receptor): located in, ISS
- NAAA: located in, ISS
- PLPP1: located in, ISS
- Gnat1 (Alpha-transducin): located in, ISS (part of pinealocyte; part of pineal body)
- F3 (Tissue factor): located in, ISS
- APP: located in, ISS

membrane raft (cellular component, GO:0045121)
- CD19 (B-lymphocyte antigen CD19): located in, ISS
- KCNE1: located in, ISS
- BACE1: located in, ISS
- KCNQ1: located in, ISS
- ITGAM (Integrin alpha-M): located in, ISS
- PLPP1: located in, ISS

microtubule cytoskeleton (cellular component, GO:0015630)
- GAPDH: located in, ISS

microvillus (cellular component, GO:0005902)
- TGFB1: colocalizes with, ISS

midbody (cellular component, GO:0030496)
- FLCN: colocalizes with, ISS
- GNAI2: located in, ISS
- PKP4: colocalizes with, ISS
- GNAI3: located in, ISS
- GNAI1: located in, ISS
- BIRC5: located in, IDA PMID:20727954

mitochondrial inner membrane (cellular component, GO:0005743)
- KCNK9 (Potassium channel subfamily K member 9): located in, ISS
- CYP11B1 (Cytochrome P450 11B1, mitochondrial): located in, ISS
- CYP1A1: located in, ISS

mitochondrial matrix (cellular component, GO:0005759)
- TP53: located in, ISS

mitochondrial outer membrane (cellular component, GO:0005741)
- PLA2G2A: located in, ISS
- SLC44A2 (Choline transporter-like protein 2): located in, ISS
- UBB (Polyubiquitin-B): located in, ISS

mitochondrial permeability transition pore complex (cellular component, GO:0005757)
- BAX: part of, ISS

mitochondrion (cellular component, GO:0005739)
- TP53: located in, ISS
- MAOB (Amine oxidase [flavin-containing] B): located in, IDA PMID:15569272
- BAX: located in, ISS
- NR3C1: located in, ISS
- PECR: located in, ISS
- SOD1: located in, ISS
- ALDH2 (aldehyde dehydrogenase (NAD(+))): located in, IDA PMID:15569272

mitotic spindle (cellular component, GO:0072686)
- PKP4: located in, ISS

monoatomic ion channel complex (cellular component, GO:0034702)
- KCNQ1: part of, ISS

motile cilium (cellular component, GO:0031514)
- SCNN1A: located in, ISS

multivesicular body, internal vesicle (cellular component, GO:0097487)
- APOE: located in, ISS

myosin filament (cellular component, GO:0032982)
- ACTG1: located in, ISS

neuron projection (cellular component, GO:0043005)
- PNLIPRP2: located in, ISS
- GRP: located in, ISS
- VDAC2 (Non-selective voltage-gated ion channel VDAC2): located in, TAS PMID:19688190

neuronal cell body (cellular component, GO:0043025)
- CRIPT: located in, ISS
- APOD: located in, ISS
- SOD1: located in, ISS

neuronal dense core vesicle (cellular component, GO:0098992)
- NPY (Neuropeptide Y): located in, ISS

nuclear envelope (cellular component, GO:0005635)
- SIGMAR1: located in, ISS
- EBP: located in, ISS

nuclear inner membrane (cellular component, GO:0005637)
- SIGMAR1: located in, ISS
- PTGS2: located in, ISS

nuclear membrane (cellular component, GO:0031965)
- ADRA1A: located in, ISS
- LTC4S: located in, ISS

nuclear outer membrane (cellular component, GO:0005640)
- SIGMAR1: located in, ISS
- PTGS2: located in, ISS
- LTC4S: located in, ISS

nuclear speck (cellular component, GO:0016607)
- NR3C1: located in, ISS

nucleolus (cellular component, GO:0005730)
- TP53: located in, ISS

nucleoplasm (cellular component, GO:0005654)
- TITF1 (Thyroid transcription factor 1): located in, ISS

nucleus (cellular component, GO:0005634)
- TP53: located in, ISS
- FLCN: located in, ISS
- HSP90AA1: located in, ISS
- TGFB1: located in, ISS
- CCND1: located in, ISS
- PROX1 (Prospero domain-containing protein): located in, ISS
- BAX: located in, ISS
- TFE3: located in, ISS
- MEGF8 (Multiple epidermal growth factor-like domains protein 8): located in, ISS (part of fibroblast)
- CMYA5 (Cardiomyopathy associated 5): located in, IDA PMID:28740084
- FSD2 (Fibronectin type III and SPRY domain-containing protein 2): located in, IDA PMID:28740084
- ADRA1A: located in, ISS
- CFTR: located in, ISS
- ACTR6 (Actin-related protein 6): located in, ISS
- NR3C1: located in, ISS
- RAC1: located in, ISS
- GAPDH: located in, ISS
- HOXA9: located in, ISS
- NRF1 (Nuclear respiratory factor 1 NLS/DNA-binding dimerisation domain-containing protein): located in, ISS
- GNAI1: located in, ISS
- ACTB: located in, ISS
- DDX6: located in, ISS
- PPARGC1A (PPARG coactivator 1 alpha): located in, ISS
- BIRC5: located in, IDA PMID:20727954; located in, IDA PMID:21364656; located in, IDA PMID:20627126
- SOD1: located in, ISS
- CRCP: located in, ISS
- HMGB2: located in, ISS
- FGF2: located in, ISS
- APP: located in, ISS
- CRYAA: located in, ISS
- PDE2A (Phosphodiesterase): located in, ISS
- ILK: located in, ISS

outer dense plaque of desmosome (cellular component, GO:0090636)
- ACTN1: located in, ISS

perikaryon (cellular component, GO:0043204)
- OPRM1: located in, EXP PMID:8799185
- KCNK1: located in, ISS
- NPPA: located in, ISS
- APP: located in, ISS
- CACNA1C: located in, ISS

perinuclear region of cytoplasm (cellular component, GO:0048471)
- AANAT (Serotonin N-acetyltransferase): located in, ISS
- SLK: located in, ISS
- CMYA5: located in, IDA PMID:28740084
- FSD2: located in, IDA PMID:28740084
- PKP4: located in, ISS
- APOD: located in, ISS
- NOS1AP (PID domain-containing protein): located in, IDA (part of regular ventricular cardiac myocyte) PMID:18337493
- PDE2A: located in, ISS
- EIF4E: located in, ISS

peroxisomal matrix (cellular component, GO:0005782)
- PEX5: located in, ISS; is active in, ISS
- DAO: located in, ISS
- CAT (Catalase): located in, ISS

peroxisomal membrane (cellular component, GO:0005778)
- CAT: located in, IDA PMID:10811639
- PECR: located in, IDA PMID:10811639
- AGPS (Alkyldihydroxyacetonephosphate synthase, peroxisomal): located in, IDA PMID:8399344

peroxisome (cellular component, GO:0005777)
- EHHADH (Peroxisomal bifunctional enzyme): located in, ISS
- DAO: located in, ISS
- PECR: located in, EXP PMID:10811639
- PEX5: located in, ISS
- AGPS: located in, IDA PMID:9989261
- ACOX1 (Peroxisomal acyl-coenzyme A oxidase 1): located in, ISS

photoreceptor outer segment (cellular component, GO:0001750)
- OPN1MW (Medium-wave-sensitive opsin 1): located in, ISS
- PDE6G (Rod cGMP 3',5'-cyclic phosphodiesterase subunit gamma): located in, ISS

plasma membrane (cellular component, GO:0005886)
- OPRM1: located in, IDA PMID:8799185
- HTR1F (5-hydroxytryptamine receptor 1F): located in, EXP PMID:9225282; located in, ISS
- KCNJ13 (Inward rectifier potassium channel 13): located in, ISS
- PRKCA (Protein kinase C alpha type): located in, ISS
- FLCN: located in, ISS
- CD19: located in, ISS
- RAMP2: located in, ISS; colocalizes with, ISS
- PLA2G2A: located in, ISS
- GNAI2: located in, ISS
- AGTR1 (Type-1 angiotensin II receptor): located in, ISS
- P2RX2: located in, ISS
- KCNE1: located in, ISS
- Q8VHR7: located in, ISS
- KCNJ2: located in, ISS
- LPL: located in, ISS
- GUCY2C: located in, ISS
- IGF1R (Tyrosine-protein kinase receptor): located in, ISS
- SLC6A4: located in, ISS
- ADORA2A (Adenosine receptor A2a): located in, ISS
- OPN1MW: located in, ISS
- GHR: located in, ISS
- MIP: located in, ISS
- Kcne2: located in, ISS
- KCNH2 (Voltage-gated inwardly rectifying potassium channel KCNH2): located in, ISS
- KCNK9: located in, ISS
- DPEP1: located in, ISS
- ADRA2A (Alpha-2A adrenergic receptor): located in, ISS
- RAMP1 (Receptor activity-modifying protein 1): located in, ISS
- PKP4: located in, ISS
- BACE1: located in, ISS
- ADRA1A: located in, ISS
- SIGMAR1: located in, ISS
- ATP1B1: located in, ISS
- GRN: located in, ISS
- KCNK2 (Potassium channel domain-containing protein): located in, ISS
- ITGB6: located in, ISS
- HTR2B (5-hydroxytryptamine receptor 2B): located in, ISS
- Trpv1: located in, EXP PMID:12243775; located in, ISS
- SLC44A2: located in, ISS
- HTR1B (5-hydroxytryptamine receptor 1B): located in, EXP PMID:9225276; located in, ISS
- CFTR: located in, ISS
- HTR7 (5-hydroxytryptamine receptor 7): located in, ISS; is active in, ISS
- 5HT1E (5-hydroxytryptamine receptor 1E): located in, ISS
- FSHR: located in, ISS
- SCNN1A: located in, ISS
- Fcgr3a: located in, ISS
- HTR4: located in, ISS; is active in, ISS
- HRH1 (Histamine H1 receptor): located in, EXP PMID:8282735; located in, IDA PMID:10493819
- GNAI3: located in, ISS
- C5AR1: located in, EXP PMID:9576615
- RAMP3 (Receptor activity-modifying protein 3): located in, ISS
- KCNK1: located in, ISS
- HTR3A (5-hydroxytryptamine receptor 3A): located in, ISS
- CLCN2: located in, ISS
- SLC8A1: located in, EXP PMID:7986817; located in, ISS
- P2RY1 (P2Y purinoceptor 1): located in, ISS; located in, IC PMID:18048695
- MC2R (Adrenocorticotropic hormone receptor): located in, ISS
- KCNQ1: located in, ISS
- CALCR (Calcitonin receptor): located in, ISS
- CLCN5: located in, ISS
- TACR2 (Substance-K receptor): located in, ISS
- ACTB: located in, ISS
- Adrb2: located in, EXP PMID:12460637
- GNAI1: located in, ISS
- TACR1: located in, ISS
- O70160 (Protein AMBP): located in, ISS
- KCNJ15 (ATP-sensitive inward rectifier potassium channel 15): located in, ISS
- HTR1D (5-hydroxytryptamine receptor 1D): located in, EXP PMID:15189767; located in, EXP PMID:8978753; located in, EXP PMID:9225276
- ITGAM: located in, ISS
- SOD1: colocalizes with, ISS
- OPRK1: located in, ISS
- PLPP1: located in, ISS
- CRCP: located in, ISS
- ACP3: located in, ISS (part of growth cone; part of spinal cord; part of sensory neuron of dorsal root ganglion; part of pain receptor cell)
- C3AR1 (C3a anaphylatoxin chemotactic receptor): located in, ISS
- OPRL1 (Nociceptin receptor): located in, ISS
- APP: located in, ISS
- Slc26a11: located in, ISS
- HTR2A: located in, EXP PMID:8113814
- CLCN3: located in, ISS
- OXTR (Oxytocin receptor): located in, ISS
- A3RL34: located in, ISS
- Thy-1: located in, ISS
- BDKRB2 (B2 bradykinin receptor): located in, ISS
- CACNA1C: located in, ISS
- TACR3 (Neuromedin-K receptor): located in, ISS; located in, TAS PMID:1315051
- PDE2A: located in, ISS
- ILK: located in, ISS

Organism: Cavia porcellus
